Organism: Homo sapiens
Source: ChEA3, ARCHS4 co-expression library
Content: the 300 genes whose expression follows the factor's most closely across public RNA-seq samples

Co-expressed genes (300):
HELLS, SINHCAF, NUCB1, ZNF738, MINK1, CXADR, SDF4, SUMO2, TERF1, SRP9, NR6A1, LRP10, HDAC2, GRINA, CAPNS1, MGAT4B, HMGB1, RAB1B, H2AZ1, LDHB, TLN1, LAMP1, GNB2, RAB5C, CENPB,
NFE2L1, PPP1R9B, MYH9, TAOK2, USP44, MRPL42, SEC61A1, MAD2L1, PRKACA, AKT1, CDC42BPB, CHMP4B, MYO1C, INPPL1, ANXA11, UPF1, CHPF2, MSH2, PLXNB2, LASP1, DNAJC5, L1TD1, MORF4L1, PRPF40A, DNM2,
NAE1, TBC1D9B, CRIPTO, SZRD1, TLE5, PRKCSH, PNPLA6, KIF1C, CHEK1, SUMO1, NIBAN2, INF2, CIC, GANAB, FBRS, MVP, EIF4E, STMN1, ATXN7L3, PLEKHM2, ATAD5, RPL7, TMSB15A, HAUS1, ZBTB7B,
NASP, FLII, ZFP42, CD151, SH3BP5L, P4HB, SALL4, MOGS, APH1A, WDR1, ARHGDIA, RAB35, SSB, HDLBP, UBE2V2, SNRPD1, ACTN4, VRK1, EHBP1L1, ERGIC1, EEF1E1, ISY1-RAB43, KLHL23, RAN, TMEM259,
RPL15, MPRIP, PPP1R12C, RPS6KA4, EXOSC8, FAM120A, PTPA, NDST1, ANAPC2, ERF, SBNO2, SNRPF, RXRA, BLTP2, ACADVL, SRSF3, HNRNPA1, PSMA4, TFE3, AKT1S1, RPL5, FKBP3, CLPTM1, ANKRD52, THYN1,
CCDC138, PSIP1, CAPN2, LSM5, SCAF1, SMC3, GIPC1, DNAJB2, SUPT6H, SRSF10, SNRPE, OGFR, TGOLN2, PTBP2, CENPK, DVL1, PCNX3, CAPN1, MAP2K2, ZIC2, ZFAND3, SBF1, ILF2, NREP, ARF3,
ESRRA, PPP6R1, ZBTB4, SET, CANT1, ZC3H7B, NPM1, NFIC, WDTC1, SSBP1, OGDH, INTS1, AASS, ADAM15, MMS22L, POLR3G, BCL9L, RRBP1, PCLAF, CAMTA2, ECE1, ZSWIM8, BAG6, ANXA6, NOP9,
U2AF2, TNFRSF1A, PSMA3, ZNF195, NANOG, GNAI2, ATN1, SLC38A10, SLC4A2, YKT6, HMGN3, GNB1, PSMA2, ARHGEF11, HMGB3, PACS1, SKI, CAST, NCOR2, FLNA, IRAK1, NOMO2, RO60, PXN, KNOP1,
ZNF286A, CNOT12, MAPKAPK2, SRP14, DCAF13, MYOF, TIMP2, TRIM59, SLC12A4, STAT6, ACTN1, FANCL, SEC16A, VASH2, AGPAT3, PIEZO1, ABHD17A, CD81, TMEM63B, ZNF865, ATP1A1, CLUH, TRIM8, EIF4G1, NACC1,
FURIN, PRRC2A, NELFB, ELOVL6, PTPN23, CBX5, PIP5K1C, HNRNPUL2-BSCL2, TMSB15B, SARNP, FOSL2, SCYL1, SNRPG, PGAP6, RAPGEF1, N4BP2, ZMIZ2, GINS2, CDC7, HPF1, ZNF22, TCEAL8, MAFK, MIS18A, CENPU,
TRIM25, MARK2, CASP2, RPAIN, TMBIM1, CLCN7, ZDHHC5, RAD51AP1, ARAP1, MAP7D1, SOX11, ABR, SLC39A7, LENG8, BARD1, DPY30, BTBD2, BCL2L2, TPCN1, UBE2Z, IGF2R, TOM1L2, CSRP2, PKN1, GAK,
WBP2, GSK3A, CUEDC1, CNMD, ZNF93, PAICS, LAMB2, SEPTIN9, ELF4, ARHGEF2, XRCC5, CEP170B, SH3GLB2, ZER1, ITPK1, SCML2, ADD1, G2E3, NACC2, SOX4, GMNN, GINS1, SNRNP70, NPLOC4, MFN2

Transcription factor: MTF2 (metal response element binding transcription factor 2)
